Organism: Drosophila melanogaster
Source: FlyBase phenotype annotations (phenotypic class, or the anatomical structure affected) (part 2 of 2)
Aspect: phenotypic class

Genes whose perturbation gives this phenotype, continued:
- mbt (mushroom bodies tiny): mbt<P1> (larval stage) PMID:34125184; mbt<P1> (adult stage, progressive) PMID:34125184; mbt<P1> PMID:9811608
- Mcm3: Mcm3<smu> (adult stage, somatic clone) PMID:27283469
- Mcm6: Mcm6<K1214> (oogenesis stage S10) PMID:31818869
- Med: Med<26> (oogenesis, oogenesis, somatic clone) PMID:16256740
- MED1: MED1<O2> (somatic clone, third instar larval stage) PMID:30670567; MED1<Δ9> (embryonic stage 14) PMID:30670567
- mei-41: mei-41<G0221b> (adult stage, somatic clone) PMID:26000719
- mew: mew<M6> (adult stage, somatic clone) PMID:23410794; mew<P13> (adult stage, somatic clone) PMID:23410794
- Mgtor: Mgtor<k03905> (adult stage, clone of cells) PMID:26714316; Mgtor<k03905> (adult stage, germline clone) PMID:26714316; Mgtor<k03905> (adult stage, somatic clone) PMID:26714316
- milou: milou<k13910> (cell autonomous, larval stage, somatic clone) PMID:10225996
- mir-210 (mir-210 stem loop): mir-210<Δ130> (adult stage, progressive) PMID:32913227; mir-210<Δ> (adult stage) PMID:30670478
- mir-279: mir-279<ex117> (P-stage) PMID:38110249
- mir-31a (mir-31a stem loop): mir-31a<KO.Gal4> (adult stage, recessive) PMID:28320737; mir-31a<KO> (adult stage) PMID:28320737; mir-31a<KO> (adult stage) PMID:28754981
- mir-8: mir-8<Δ2> PMID:20005803
- mir-ban: mir-ban<EP3622> PMID:12871911; mir-ban<UY3207> PMID:12871911
- mnb: mnb<EY14320> (third instar larval stage) PMID:27510975
- mod (modulo): mod<L8> (larval stage) PMID:12834864; mod<L8> (larval stage) PMID:39700092
- mRpL12: mRpL12<10534> (cell autonomous, somatic clone) PMID:15692573
- mrva: mrva<EP3102> (embryonic stage 12) PMID:30910009
- mth: mth<Ex28> (spermatogenesis) PMID:16800845
- Mtmr6: Mtmr6<Δ> (somatic clone, third instar larval stage) PMID:32915229
- mTor: mTor<ΔP> (somatic clone) PMID:11069888; mTor<2L1> (somatic clone - Minute background, third instar larval stage) PMID:33683355; mTor<2L19> (somatic clone - Minute background, third instar larval stage) PMID:33683355; 2 more
- Myb: Myb<2> (adult stage) PMID:11807028; Myb<1> (pupal stage) PMID:9512517; Myb<MH107> (larval stage) PMID:15489525; 1 more
- Myc: Myc<2> (adult stage) PMID:26544867; Myc<αTub84B.PBb> (larval stage, somatic clone) PMID:29316439; Myc<PL35> (somatic clone) PMID:16087886; 2 more
- Myd88: Myd88<kra-56> (embryonic stage) PMID:28373203
- mys: mys<11> (adult stage, somatic clone) PMID:23410794; mys<M2> (adult stage, somatic clone) PMID:23410794
- N (Notch): N<55e11> (oogenesis, oogenesis, somatic clone) PMID:29093440; N<55e11> (embryonic stage) PMID:11861476; N<55e11> (dominant) PMID:21200027; 6 more
- nAChRalpha6: nAChRα6<DAS1> (larval stage) PMID:38035083; nAChRα6<DAS2> (larval stage) PMID:38035083
- Nct: Nct<ST2> (somatic clone) PMID:16145661; Nct<ST1> (somatic clone) PMID:16145661
- neb: neb<24-O> (spermatogenesis) PMID:9230081; neb<24-O> (oogenesis, oogenesis) PMID:9230081
- Nemp: Nemp<RR1> (adult stage, male) PMID:32923640
- Nhe2: Nhe2<null> (oogenesis, oogenesis) PMID:27821494
- Nin: Nin<Null> PMID:27422905
- ninaE: ninaE<+t2.747> (adult stage, progressive) PMID:20865169; ninaE<P37H> (adult stage, progressive) PMID:20865169; ninaE<D1> (adult stage) PMID:20865169; 1 more
- Nipped-B (Nipped-B): Nipped-B<407> (adult stage) PMID:26544867
- norpA (no receptor potential A): norpA<P24> (adult stage, progressive) PMID:30369483
- Nrx-IV: Nrx-IV<D56> (somatic clone, third instar larval stage) PMID:16749923
- Ns3: Ns3<G0431> PMID:18628395
- numb: numb<15> (somatic clone, third instar larval stage) PMID:16508311; numb<UAS.cWa> (somatic clone, third instar larval stage) PMID:16508311
- Nup154 (Nucleoporin 154kD): Nup154<2> (third instar larval stage) PMID:10511559
- Orc1: Orc1<KO> (somatic clone) PMID:18711130; Orc1<KO> PMID:18711130
- Orc2: Orc2<γ4> (somatic clone) PMID:18711130
- Orc4: Orc4<Y162C> (oogenesis stage S10) PMID:31818869
- osk: osk<1> (embryonic stage 11) PMID:19036801
- otu: otu<7> (oogenesis, oogenesis) PMID:3922925; otu<1> (oogenesis, oogenesis) PMID:40215271
- p53: p53<GMR.Ex> (third instar larval stage) PMID:19960025; p53<GMR.Ex> (pupal stage) PMID:19960025; p53<5A-1-4> (adult stage, female, conditional) PMID:31391501
- Papss: Papss<2> (embryonic stage) PMID:40985336
- par-6: par-6<Δ226> (pupal stage, somatic clone) PMID:12900452
- park: park<1> (adult stage) PMID:34244144; park<25> (adult stage) PMID:37535686; park<25> (adult stage) PMID:38273330; 6 more
- pasha: pasha<KO> PMID:24474768
- path: path<KG06640> (larval stage, somatic clone) PMID:32741363; path<KG06640> PMID:15843412
- Pc: Pc<15> (somatic clone) PMID:17287254
- pelo: pelo<1> (oogenesis, oogenesis) PMID:16280348; pelo<PA13> (progressive, recessive, spermatogenesis) PMID:30824860; pelo<PB60> (progressive, recessive, spermatogenesis) PMID:30824860
- Pen: Pen<mbmB> (adult stage) PMID:31965871; Pen<mbmB> (third instar larval stage) PMID:31965871
- Pgam5: Pgam5<1> (adult stage) PMID:22347370
- pgc: pgc<Δ> (oogenesis, oogenesis, somatic clone) PMID:29198563
- Pgi: Pgi<EY09730> (adult stage, progressive) PMID:24882066
- PGRP-LC: PGRP-LC<ΔE> (adult stage) PMID:34107298
- Phb1 (Prohibitin 1): Phb1<20> (adult stage, somatic clone) PMID:35115400; Phb1<23> (adult stage, somatic clone) PMID:35115400
- Phb2: Phb2<Δ> (adult stage, somatic clone) PMID:35115400
- phyl (phyllopod): phyl<2245> (adult stage, somatic clone) PMID:29276156; phyl<2366> (adult stage, somatic clone) PMID:29276156
- Pi4KIIIalpha (Phosphatidylinositol 4-kinase III alpha): Pi4KIIIα<C> (larval stage, somatic clone) PMID:29482721
- pic: pic<HK-2-3> (larval stage) PMID:31170139
- Pif1A: Pif1A<1> (spermatogenesis) PMID:30741974
- Pink1: Pink1<B9> PMID:25565208; Pink1<B9> (adult stage) PMID:28011627; Pink1<B9> (adult stage) PMID:31555733; 5 more
- pins: pins<P89> (third instar larval stage) PMID:27025979; pins<P62> (larval stage) PMID:16357871; pins<P62> (larval stage, somatic clone) PMID:16357871
- pit: pit<10> (larval stage, somatic clone) PMID:9716523; pit<10> (larval stage) PMID:9716523
- pix: pix<L17> (somatic clone) PMID:16291791
- Pld (Phospholipase D): Pld<3.1> (adult stage, progressive) PMID:30369483
- Pngl: Pngl<ex18> (adult stage) PMID:35294432
- pnt: pnt<05484Δ33> (embryonic stage 15) PMID:28715417; pnt<07825Δ78> (embryonic stage 15) PMID:28715417; pnt<p2> (larval stage) PMID:33253156; 7 more
- PolE1: PolE1<pl10R> (recessive, somatic clone, third instar larval stage) PMID:21898761; PolE1<pl10R> (recessive, third instar larval stage) PMID:21898761
- polo: polo<1> (embryonic stage 10) PMID:35140224
- Polr1B: Polr1B<k16513> (larval stage, somatic clone) PMID:15723055
- Polr2A: Polr2A<ts> (somatic clone) PMID:3929014
- PolrMT: PolrMT<A4A7> (conditional) PMID:21926302
- Poxn: Poxn<70> (adult stage) PMID:31112532
- ppan: ppan<j6B6> (larval stage, somatic clone) PMID:10359593
- pros: pros<17> (embryonic stage) PMID:16564014
- Psi: Psi<ΔAB> (spermatogenesis) PMID:11782446; Psi<v16> (spermatogenesis) PMID:11782446
- Pten: Pten<dj189> (somatic clone, spermatogenesis) PMID:34898607
- PTP-ER: PTP-ER<hs.sev> (adult stage) PMID:14701731
- Ptr: Ptr<23C> (embryonic stage) PMID:36081658
- pum: pum<03203> (third instar larval stage) PMID:10471709; pum<03203> (adult stage, female) PMID:10471709; pum<04277> (adult stage, female) PMID:10471709; 5 more
- Raf: Raf<12> (third instar larval stage) PMID:11919715; Raf<11> (adult stage, somatic clone) PMID:35115400; Raf<1> (adult stage) PMID:28306024; 2 more
- RanGAP: RanGAP<EP1173> (prepupal stage) PMID:30549175; RanGAP<9> (second instar larval stage) PMID:30549175; RanGAP<9> (progressive, somatic clone, third instar larval stage) PMID:30549175; 2 more
- Ras85D: Ras85D<ΔC40B> (larval stage, recessive) PMID:19141677; Ras85D<ΔC40B> (adult stage, somatic clone) PMID:21167805; Ras85D<V12.sev> (adult stage) PMID:11564865
- Rbf: Rbf<GMR.PD> (adult stage) PMID:10801421
- Rca1 (Regulator of cyclin A1): Rca1<2> (embryonic stage) PMID:17099689; Rca1<2> (embryonic stage, somatic clone) PMID:11782312; Rca1<2> (embryonic stage, somatic clone) PMID:17099689; 1 more
- RecQ4: RecQ4<14> (somatic clone) PMID:19572017
- rept: rept<E55> (somatic clone, third instar larval stage) PMID:16749923; rept<E25> (somatic clone, third instar larval stage) PMID:16749923
- Ret (Ret oncogene): Ret<KO> (adult stage, somatic clone) PMID:28899900
- rhea (rhea): rhea<2> (adult stage, somatic clone) PMID:23410794; rhea<1> (adult stage, somatic clone) PMID:23410794
- Rheb: Rheb<2D1> (somatic clone) PMID:12766775
- rl: rl<1> (adult stage) PMID:20386724
- RnrL: RnrL<A4B5> (larval stage, conditional) PMID:21926302
- robl: robl<Z> (somatic clone) PMID:12571111; robl<B> (somatic clone) PMID:12571111; robl<MB> (somatic clone) PMID:12571111
- RpL38: RpL38<2b2> (dominant) PMID:15520262
- RpL5: RpL5<2d1> (dominant) PMID:15520262; RpL5<2d2> (dominant) PMID:15520262
- Rpn6: Rpn6<k00103> (somatic clone) PMID:12818174
- Rpn8: Rpn8<k08003> (somatic clone) PMID:12818174
- Rsbp15: Rsbp15<ΔPKA> (spermatogenesis) PMID:31281031; Rsbp15<KO> (spermatogenesis) PMID:31281031
- Rsph1: Rsph1<Δ290> (spermatogenesis) PMID:31281031
- Rsph3: Rsph3<Δ3-5> (spermatogenesis) PMID:31281031
- Rsph4a: Rsph4a<Δ409> (spermatogenesis) PMID:31281031
- Rsph9: Rsph9<Δ235> (spermatogenesis) PMID:31281031
- Rtel1: Rtel1<xp409> (larval stage, progressive) PMID:34644293; Rtel1<xp409> (adult stage, female, somatic clone) PMID:34644293; Rtel1<xp171> (larval stage, progressive) PMID:34644293; 2 more
- rumi: rumi<79> (pupal stage, heat sensitive) PMID:27807076
- Rx: Rx<10155> (somatic clone, third instar larval stage) PMID:27455861; Rx<10155> (P-stage, somatic clone) PMID:27455861; Rx<10155> (embryonic stage) PMID:27455861
- S: S<2> (adult stage, dominant) PMID:22132213; S<B0453> (embryonic stage) PMID:29869981
- S-Lap4: S-Lap4<MB11296> (spermatogenesis) PMID:30802236
- scb: scb<1> (adult stage, somatic clone) PMID:23410794; scb<2> (adult stage, somatic clone) PMID:23410794
- Sce: Sce<1> (somatic clone) PMID:17287254
- Scm (Sex comb on midleg): Scm<D1> (somatic clone) PMID:17287254
- scrib: scrib<1> (somatic clone, third instar larval stage) PMID:28619817; scrib<1> (larval stage, somatic clone) PMID:37924514; scrib<1> (larval stage, somatic clone) PMID:14592975
- sens: sens<E2> (pupal stage, somatic clone) PMID:31175213; sens<E2> (larval stage, somatic clone) PMID:31175213
- shg: shg<1> (dominant, oogenesis) PMID:33621481; shg<10469> (dominant, progressive) PMID:18371381; shg<R69> (dominant, progressive) PMID:18371381
- Shmt: Shmt<m3-5> (larval stage) PMID:36896963
- shot: shot<6> (somatic clone) PMID:12571111; shot<7> (somatic clone) PMID:12571111; shot<3> (somatic clone) PMID:12571111; 1 more
- shv (shriveled): shv<1> (adult stage, male) PMID:27191715
- sim: sim<2> (dorsal closure stage) PMID:17457927
- sina: sina<2> (adult stage, somatic clone) PMID:29276156; sina<3> (adult stage, somatic clone) PMID:29276156
- Sirt1: Sirt1<2A-7-11> (adult stage) PMID:22378780
- sle: sle<057> (pupal stage) PMID:15848394
- slif: slif<1> PMID:14505573
- Slik: Slik<1> (larval stage, somatic clone) PMID:14624240
- SmB: SmB<MI07584-GFSTF.0> (adult stage) PMID:31597093
- Smg6: Smg6<2a> (somatic clone) PMID:22740637; Smg6<292> (somatic clone) PMID:22740637
- smid: smid<A55> (somatic clone, third instar larval stage) PMID:16749923; smid<GL72> (somatic clone, third instar larval stage) PMID:16749923
- smo: smo<D16> (somatic clone) PMID:29093440; smo<unspecified> (oogenesis, oogenesis, somatic clone) PMID:10769240; smo<3> (oogenesis, oogenesis, somatic clone) PMID:29093440
- Smox: Smox<MB388> (third instar larval stage) PMID:18171686
- so: so<3> (adult stage, somatic clone) PMID:9428512
- sog: sog<mNG> (embryonic stage) PMID:35603711; sog<C27S.C28S.mNG> (embryonic stage) PMID:35603711
- sov: sov<del1> (oogenesis, progressive, somatic clone) PMID:30389853; sov<del1> (germline clone, oogenesis, oogenesis, progressive) PMID:30389853; sov<EA42> (germline clone, oogenesis, oogenesis) PMID:31558581
- Sox100B: Sox100B<del1> (adult stage, somatic clone) PMID:32460025; Sox100B<del1> (adult stage, progressive) PMID:32460025
- spdo: spdo<27> (somatic clone) PMID:23185131
- spg: spg<unspecified> (embryonic stage, maternal effect) PMID:805069
- spi: spi<1> (embryonic stage) PMID:29869981
- spt4: spt4<Δ> (adult stage, somatic clone) PMID:39445331; spt4<Δ> (larval stage, somatic clone) PMID:39445331
- Spt5: Spt5<Δ> (larval stage, somatic clone) PMID:39445331; Spt5<Δ> (adult stage, somatic clone) PMID:39445331
- sqh: sqh<AX3> (adult stage, somatic clone) PMID:11672527
- srl: srl<KG08646> (adult stage) PMID:28407521
- srp: srp<2> (embryonic stage) PMID:9012522; srp<3> (embryonic stage) PMID:9012522
- ssp: ssp<598> (somatic clone) PMID:20430750
- Ssrp: Ssrp<G2947> (larval stage, somatic clone) PMID:38719542
- st: st<M1> (adult stage) PMID:30154211; st<M4> (adult stage) PMID:30154211; st<M2> (adult stage) PMID:30154211; 2 more
- stan: stan<E59> (somatic clone) PMID:12571111; stan<MB> (somatic clone) PMID:12571111
- Stat92E: Stat92E<F> (spermatogenesis, heat sensitive) PMID:34898607
- stg: stg<2> (embryonic stage) PMID:2199063
- stl: stl<1> (oogenesis, oogenesis) PMID:15454537; stl<2> (oogenesis, oogenesis) PMID:15454537; stl<4> (oogenesis, oogenesis) PMID:15454537
- stumps: stumps<09904b> (embryonic stage) PMID:9809073
- stwl: stwl<j6C3> (oogenesis, oogenesis, progressive) PMID:35324887; stwl<262708> (adult stage) PMID:11940096; stwl<262708> (P-stage) PMID:11940096
- Su(dx): Su(dx)<sp> (oogenesis, oogenesis) PMID:38785929
- Su(H): Su(H)<S269D> (larval stage) PMID:33937259; Su(H)<attP> (embryonic stage) PMID:33937259; Su(H)<del47> (somatic clone) PMID:23185131; 2 more
- Su(H)::Mmus\Rbpj: Su(H)::Mmus\Rbpj<S221D> (larval stage) PMID:33937259
- Su(var)3-3: Su(var)3-3<ΔN> (oogenesis, oogenesis) PMID:36044841
- Su(z)12: Su(z)12<1> (somatic clone) PMID:17287254
- svp: svp<1> (embryonic stage) PMID:9637680
- sxc: sxc<7> (adult stage) PMID:35294432
- Synj: Synj<RQ> (adult stage) PMID:28331029
- Tace: Tace<1> (adult stage, progressive) PMID:32715522
- Taf6: Taf6<O29> (somatic clone, third instar larval stage) PMID:16749923; Taf6<B11> (somatic clone, third instar larval stage) PMID:16749923; Taf6<XS-922> (germline clone, oogenesis, oogenesis) PMID:11564865
- Targ: Targ<MB08536> (adult stage) PMID:34107298
- TBPH: TBPH<Δ23> (adult stage, dominant) PMID:28625517
- tj: tj<PL3> (adult stage) PMID:28542174
- tll: tll<l49> (embryonic stage) PMID:31271353
- Top1 (Topoisomerase 1): Top1<77> (oogenesis, oogenesis) PMID:10885744
- Tsc1 (Tsc1): Tsc1<R453X> (somatic clone) PMID:23843608; Tsc1<Q87X> (somatic clone) PMID:23843608; Tsc1<29> (somatic clone, spermatogenesis) PMID:34898607; 2 more
- ttk: ttk<D2-50> (recessive) PMID:24961800
- ttm50: ttm50<Gp99> (recessive, somatic clone) PMID:17435247
- Uba2: Uba2<N2> (somatic clone, third instar larval stage) PMID:22745316
- Ubqn: Ubqn<1> (adult stage, progressive, somatic clone) PMID:30804504
- Ubx: Ubx<6.28> (first instar larval stage) PMID:23633511
- Uch: Uch<KO> (adult stage, progressive) PMID:38212312; Uch<C93S> (adult stage, progressive) PMID:38212312
- udd: udd<1> (germline clone, progressive) PMID:24436420; udd<null> (germline clone, progressive) PMID:24436420
- upd2: upd2<Δ3-62> (adult stage) PMID:23021220
- upd3: upd3<Δ> (adult stage, dominant, conditional) PMID:34019841
- Vap33: Vap33<Δ31> (adult stage, progressive, somatic clone) PMID:33548103
- vas: vas<EP812> (progressive, spermatogenesis) PMID:39184915; vas<W660E> (maternal effect) PMID:27572922
- vex (vexed): vex<MI13384> (adult stage, progressive, recessive) PMID:36323700; vex<MI09347> (adult stage, progressive, recessive) PMID:36323700; vex<MI01691> (adult stage, progressive, recessive) PMID:36323700; 1 more
- Vha55: Vha55<j2E9> (larval stage, somatic clone) PMID:20460366
- Vha68-1: Vha68-1<1> (adult stage, somatic clone) PMID:29742016
- Vha68-2: Vha68-2<R6> (larval stage, somatic clone) PMID:20460366
- vib: vib<133> (larval stage, somatic clone) PMID:29482721
- vn: vn<10567> (late third instar larval stage, recessive) PMID:19141677; vn<γ7> (late third instar larval stage, recessive) PMID:19141677
- Vps25: Vps25<N55> (pupal stage, somatic clone) PMID:16611691
- Wdr92: Wdr92<X2> (spermatogenesis) PMID:29743191
- wg (wingless): wg<l-8> (recessive) PMID:10924470; wg<l-15> (pupal stage, somatic clone) PMID:20140910; wg<l-17> (pupal stage, somatic clone) PMID:20140910; 5 more
- wts: wts<x1> (adult stage, somatic clone) PMID:12202036
- wuho: wuho<7> (spermatogenesis) PMID:16762337
- wun2: wun2<N14> (embryonic stage 16, germline clone, maternal effect) PMID:20431117; wun2<EP2650ex34> (embryonic stage 16, germline clone, maternal effect) PMID:20431117; wun2<N14> (embryonic stage 15, germline clone, maternal effect) PMID:20431117; 1 more
- yki: yki<B5> (somatic clone) PMID:21238929; yki<B5> (germline clone, oogenesis, oogenesis) PMID:39067502
- zpg: zpg<z-5352> (adult stage, germline clone) PMID:26116660; zpg<unspecified> (oogenesis, oogenesis) PMID:14660550

Further genes annotated to more specific terms (4):
Dad, Ipk2, Ras64B, Vps2

Phenotype: decreased cell number
Phenotype that is a decrease in the number of cells in a whole animal or in some specific organ, tissue or clone of cells compared to wild-type. This phenotype is not necessarily accompanied by decreased growth - there may be fewer cells in an otherwise normal volume of tissue.
Identifier: FBcv:0000359
Synonyms: reduced cell number
Parent terms: is a abnormal cell number
Child terms with annotated genes: hypoplasia (6)
